Intraventricular Hemorrhage
Homo sapiens, Rat Genome Database disease ontology annotations

Bleeding into the ventricular system of the brain.

Identifier: DOID:9001585
Synonyms: intraventricular bleeding; IVH; ventricular hemorrhage
Parent terms: is a Cerebral Hemorrhage
Child terms with annotated genes: Preterm Intraventricular Hemorrhage (4)
Evidence codes: IAGP association of genotype and phenotype; IEP expression pattern; ISO sequence orthology

Genes annotated directly (10):
- BACE1 (beta-secretase 1): ISO PMID:30028260
- IL6 (interleukin 6): IEP PMID:22906886
- TCF4 (transcription factor 4): IAGP from ClinVar PMID:16199547
- CUL4B (cullin 4B): IAGP from ClinVar PMID:25741868
- F2 (coagulation factor II, thrombin): IAGP from ClinVar PMID:20301327
- COL4A1 (collagen type IV alpha 1 chain): IAGP from ClinVar PMID:16598045
- AP1S1 (adaptor related protein complex 1 subunit sigma 1): IAGP from ClinVar PMID:19057675
- MT-TL1 (mitochondrially encoded tRNA leucine 1 (UUA/G)): IAGP from ClinVar PMID:10799437
- QARS1 (glutaminyl-tRNA synthetase 1): IAGP from ClinVar PMID:28492532
- GABRB3 (gamma-aminobutyric acid type A receptor subunit beta3): IAGP from ClinVar PMID:25741868

Further genes annotated to more specific terms (4):
- CNOT1 (CCR4-NOT transcription complex subunit 1)
- GSN (gelsolin)
- SEMA6B (semaphorin 6B)
- ZNF292 (zinc finger protein 292)
